Organism: Homo sapiens
Source: Harmonizome dataset TargetScan Predicted Nonconserved microRNA Targets
Set type: microRNA
Association: target gene-microRNA associations predicted using nonconserved miRNA seed sequences
Measurement: association by computational motif search

Genes (91):
ZSCAN30, GOLGA6C, PPP2R2B, GOLGA6B, HSD17B11, GOLGA6A, HAUS5, ANGPTL3, LAMP2, GOLGA6D, KIAA1586, FANCF, SCGB1C1, USP4, SLC40A1, FMN2, NXF5, AMER2, KIF5B, MCM6, ATP5MJ, ERG, GAGE1, SH3BGR, OSGIN2,
PPP2CA, CAPN7, PPIP5K2, SSH2, SIRAL1, SPTSSB, WDR48, SDC2, FAM168B, CDC42, CD80, LSAMP, MFSD6, FNIP1, TOR1A, TEC, TSPAN13, BLOC1S5, GPC6, STAG1, TSEN2, GPR12, AMIGO2, SYT10, CFAP97,
GOLGA1, FAM20A, FGL2, CCDC25, ARFIP1, MYT1, PSTPIP2, PDE11A, COL19A1, DCUN1D2, HUS1, PRDM13, ERBB3, DCAF4L1, ZFP42, MPLKIP, NR4A1, BCDIN3D, SPMIP5, CUX2, MBTPS2, TPP1, SMAD9, CCPG1, MOCS3,
VMA21, DCAF4L2, DACT2, CD24, NMNAT3, EPRS1, GPM6B, C5orf15, CYRIA, NRXN3, NANOG, TMEM87B, ZZEF1, STK39, NREP, NALCN

Set: hsa-miR-553
microRNA 553. microRNAs (miRNAs) are short (20-24 nt) non-coding RNAs that are involved in post-transcriptional regulation of gene expression in multicellular organisms by affecting both the stability and translation of mRNAs. miRNAs are transcribed by RNA polymerase II as part of capped and polyadenylated primary transcripts (pri-miRNAs) that can be either protein-coding or non-coding. The primary transcript is cleaved by the Drosha ribonuclease III enzyme to produce an approximately 70-nt stem-loop precursor miRNA (pre-miRNA), which is further cleaved by the cytoplasmic Dicer ribonuclease to generate the mature miRNA and antisense miRNA star (miRNA*) products. The mature miRNA is incorporated into a RNA-induced silencing complex (RISC), which recognizes target mRNAs through imperfect base pairing with the miRNA and most commonly results in translational inhibition or destabilization of the target mRNA. The RefSeq represents the predicted microRNA stem-loop. [provided by RefSeq, Sep 2009] (NCBI Entrez Gene Database, 693138)
Link: http://www.targetscan.org/cgi-bin/targetscan/vert_70/targetscan.cgi?mirg=hsa-miR-553
